GOBP_COMMON_MYELOID_PROGENITOR_CELL_PROLIFERATION
Homo sapiens, MSigDB 2026.2.Hs, GO biological process

common myeloid progenitor cell proliferation

Exact source: GO:0035726

Members (5):
BAP1 CEACAM1 FLT3 GSTP1 NR4A3
